# Preconditioning Ischemia

Organism: Homo sapiens
Source: Enrichr library Elsevier Pathway Collection
Set type: genes taking part in a curated pathway
Resource: http://www.transgene.ru/disease-pathways/

Genes (35):
ACACA ACLY ADORA1 AKT1 CACNA1C CACNA2D1 CACNB2 EIF4A1 EIF4E EIF4EBP1 EIF4G1 GSK3B GYS1 HK2 INPP5D JAK1 JAK2 MLST8 MTOR NOS3 PABPC1 PDPK1 PIK3CA PIK3R1 PRKCE
PTEN PTGS2 PTK2B RHEB RPS6KB1 RPTOR STAT1 STAT3 TSC1 TSC2
